Saara hardwickii: curated Gene Ontology annotations
Source: UniProt-GOA
Evidence codes: ISS sequence or structural similarity

S-(hydroxymethyl)glutathione dehydrogenase (NAD+) activity (molecular function, GO:0106322)
- P80467 (Alcohol dehydrogenase class-3): enables, ISS

S-(hydroxymethyl)glutathione dehydrogenase (NADP+) activity (molecular function, GO:0106321)
- P80467: enables, ISS

S-nitrosoglutathione reductase (NADH) activity (molecular function, GO:0080007)
- P80467: enables, ISS

alcohol dehydrogenase (NAD+) activity (molecular function, GO:0004022)
- P80467: enables, ISS
